Behcet's disease
Mus musculus, Alliance of Genome Resources disease annotations

An autoimmune disease that is characterized by mucocutaneous manifestations, including recurrent oral and genital ulcerations, ocular manifestations, especially chronic relapsing uveitis, and systemic vasculitis involving arteries and veins of all sizes.

Identifier: DOID:13241
Synonyms: Adamantiades-Behcet disease; Adamantiades-Behcet Diseases; BD; Behcet's Syndrome; Behcet disease; Behcet Syndrome
Parent terms: is a autoimmune disease of cardiovascular system; is a anterior uveitis; is a mouth disease; is a primary immunodeficiency disease; is a vasculitis; is a Hereditary Autoinflammatory Diseases; is a vascular skin disease
Evidence codes: IEA electronic annotation

Associated genes (87):
- Abcb1a (ATP-binding cassette, sub-family B member 1A): implicated via orthology, IEA based on ABCB1 (Hsa)
- Abcb1b (ATP-binding cassette, sub-family B member 1B): implicated via orthology, IEA based on ABCB1 (Hsa)
- Ace (angiotensin I converting enzyme): implicated via orthology, IEA based on ACE (Hsa)
- Adipoq (adiponectin, C1Q and collagen domain containing): marker via orthology, IEA based on ADIPOQ (Hsa)
- Cat (catalase): marker via orthology, IEA based on CAT (Hsa)
- Ccl12 (C-C motif chemokine ligand 12): implicated via orthology, IEA based on CCL2 (Hsa) | marker via orthology, IEA based on CCL2 (Hsa)
- Ccl2 (C-C motif chemokine ligand 2): marker via orthology, IEA based on CCL2 (Hsa) | implicated via orthology, IEA based on CCL2 (Hsa)
- Ccr5 (C-C motif chemokine receptor 5): marker via orthology, IEA based on CCR5 (Hsa)
- Cd40lg (CD40 ligand): marker via orthology, IEA based on CD40LG (Hsa)
- Cfb (complement factor B): marker via orthology, IEA based on CFB (Hsa)
- Cpb2 (carboxypeptidase B2): marker via orthology, IEA based on CPB2 (Hsa)
- Crp (C-reactive protein, pentraxin-related): marker via orthology, IEA based on CRP (Hsa)
- Ctla4 (cytotoxic T-lymphocyte-associated protein 4): implicated via orthology, IEA based on CTLA4 (Hsa)
- Cyp1a1 (cytochrome P450, family 1, subfamily a, polypeptide 1): implicated via orthology, IEA based on CYP1A1 (Hsa)
- Dhcr7 (7-dehydrocholesterol reductase): implicated via orthology, IEA based on DHCR7 (Hsa)
- Edn1 (endothelin 1): marker via orthology, IEA based on EDN1 (Hsa)
- F5 (coagulation factor V): implicated via orthology, IEA based on F5 (Hsa)
- Fas (Fas cell surface death receptor): marker via orthology, IEA based on FAS (Hsa)
- Fcgr4 (Fc receptor, IgG, low affinity IV): implicated via orthology, IEA based on FCGR3A (Hsa)
- Fut2 (fucosyltransferase 2): implicated via orthology, IEA based on FUT2 (Hsa)
- Fut2b (fucosyltransferase 2B): implicated via orthology, IEA based on FUT2 (Hsa)
- H2-Ab1 (histocompatibility 2, class II antigen A, beta 1): implicated via orthology, IEA based on HLA-DQB1 (Hsa)
- H2-D1 (histocompatibility 2, D region locus 1): implicated via orthology, IEA based on HLA-B (Hsa)
- H2-DMa (histocompatibility 2, class II, locus DMa): implicated via orthology, IEA based on HLA-DMA (Hsa)
- H2-DMb1 (histocompatibility 2, class II, locus Mb1): implicated via orthology, IEA based on HLA-DMB (Hsa)
- H2-DMb2 (histocompatibility 2, class II, locus Mb2): implicated via orthology, IEA based on HLA-DMB (Hsa)
- H2-Eb1 (histocompatibility 2, class II antigen E beta): implicated via orthology, IEA based on HLA-DRB1 (Hsa)
- H2-Eb2 (histocompatibility 2, class II antigen E beta2): implicated via orthology, IEA based on HLA-DRB1 (Hsa)
- H2-K1 (histocompatibility 2, K1, K region): implicated via orthology, IEA based on HLA-B (Hsa)
- H2-L (histocompatibility 2, D region locus L): implicated via orthology, IEA based on HLA-B (Hsa)
- H2-M10.1 (histocompatibility 2, M region locus 10.1): implicated via orthology, IEA based on HLA-B (Hsa)
- H2-M10.2 (histocompatibility 2, M region locus 10.2): implicated via orthology, IEA based on HLA-B (Hsa)
- H2-M10.4 (histocompatibility 2, M region locus 10.4): implicated via orthology, IEA based on HLA-B (Hsa)
- H2-M2 (histocompatibility 2, M region locus 2): implicated via orthology, IEA based on HLA-B (Hsa)
- H2-M3 (histocompatibility 2, M region locus 3): implicated via orthology, IEA based on HLA-B (Hsa)
- H2-Q1 (histocompatibility 2, Q region locus 1): implicated via orthology, IEA based on HLA-B (Hsa)
- H2-Q10 (histocompatibility 2, Q region locus 10): implicated via orthology, IEA based on HLA-B (Hsa)
- H2-Q2 (histocompatibility 2, Q region locus 2): implicated via orthology, IEA based on HLA-B (Hsa)
- H2-Q4 (histocompatibility 2, Q region locus 4): implicated via orthology, IEA based on HLA-B (Hsa)
- H2-Q6 (histocompatibility 2, Q region locus 6): implicated via orthology, IEA based on HLA-B (Hsa)
- H2-Q7 (histocompatibility 2, Q region locus 7): implicated via orthology, IEA based on HLA-B (Hsa)
- H2-Q8 (histocompatibility 2, Q region locus 8): implicated via orthology, IEA based on HLA-B (Hsa)
- H2-T23 (histocompatibility 2, T region locus 23): implicated via orthology, IEA based on HLA-B (Hsa)
- Hmox1 (heme oxygenase 1): marker via orthology, IEA based on HMOX1 (Hsa)
- Icam1 (intercellular adhesion molecule 1): implicated via orthology, IEA based on ICAM1 (Hsa)
- Ifng (interferon gamma): marker via orthology, IEA based on IFNG (Hsa)
- Ikbkg (inhibitor of kappaB kinase gamma): implicated via orthology, IEA based on IKBKG (Hsa)
- Il10 (interleukin 10): marker via orthology, IEA based on IL10 (Hsa) | implicated via orthology, IEA based on IL10 (Hsa)
- Il17a (interleukin 17A): marker via orthology, IEA based on IL17A (Hsa)
- Il18 (interleukin 18): implicated via orthology, IEA based on IL18 (Hsa)
- Il1b (interleukin 1 beta): marker via orthology, IEA based on IL1B (Hsa)
- Il1rn (interleukin 1 receptor antagonist): marker via orthology, IEA based on IL1RN (Hsa)
- Il2 (interleukin 2): implicated via orthology, IEA based on IL2 (Hsa)
- Il21r (interleukin 21 receptor): implicated via orthology, IEA based on IL21R (Hsa)
- Il23r (interleukin 23 receptor): implicated via orthology, IEA based on IL23R (Hsa)
- Il4 (interleukin 4): implicated via orthology, IEA based on IL4 (Hsa)
- Il6 (interleukin 6): marker via orthology, IEA based on IL6 (Hsa)
- Irf8 (interferon regulatory factor 8): implicated via orthology, IEA based on IRF8 (Hsa)
- Itga2 (integrin alpha 2): implicated via orthology, IEA based on ITGA2 (Hsa)
- Itgam (integrin alpha M): marker via orthology, IEA based on ITGAM (Hsa)
- Mbl2 (mannose-binding lectin (protein C) 2): implicated via orthology, IEA based on MBL2 (Hsa) | marker via orthology, IEA based on MBL2 (Hsa)
- Mir155 (microRNA 155): marker via orthology, IEA based on MIR155 (Hsa)
- Mmp2 (matrix metallopeptidase 2): marker via orthology, IEA based on MMP2 (Hsa)
- Mmp9 (matrix metallopeptidase 9): marker via orthology, IEA based on MMP9 (Hsa)
- Nat1 (N-acetyl transferase 1): implicated via orthology, IEA based on NAT2 (Hsa)
- Nat2 (N-acetyltransferase 2 (arylamine N-acetyltransferase)): implicated via orthology, IEA based on NAT2 (Hsa)
- Nat3 (N-acetyltransferase 3): implicated via orthology, IEA based on NAT2 (Hsa)
- Nod2 (nucleotide-binding oligomerization domain containing 2): implicated via orthology, IEA based on NOD2 (Hsa)
- Nos3 (nitric oxide synthase 3, endothelial cell): implicated via orthology, IEA based on NOS3 (Hsa)
- Pon1 (paraoxonase 1): marker via orthology, IEA based on PON1 (Hsa)
- Proz (protein Z, vitamin K-dependent plasma glycoprotein): implicated via orthology, IEA based on PROZ (Hsa)
- Ptpn22 (protein tyrosine phosphatase, non-receptor type 22 (lymphoid)): implicated via orthology, IEA based on PTPN22 (Hsa)
- Serpine1 (serine (or cysteine) peptidase inhibitor, clade E, member 1): marker via orthology, IEA based on SERPINE1 (Hsa)
- Slc11a1 (solute carrier family 11 (proton-coupled divalent metal ion transporters), member 1): implicated via orthology, IEA based on SLC11A1 (Hsa)
- Sod1 (superoxide dismutase 1, soluble): marker via orthology, IEA based on SOD1 (Hsa)
- Stat3 (signal transducer and activator of transcription 3): implicated via orthology, IEA based on STAT3 (Hsa)
- Stat4 (signal transducer and activator of transcription 4): implicated via orthology, IEA based on STAT4 (Hsa)
- Tgfb1 (transforming growth factor, beta 1): implicated via orthology, IEA based on TGFB1 (Hsa)
- Tlr2 (toll-like receptor 2): marker via orthology, IEA based on TLR2 (Hsa) | implicated via orthology, IEA based on TLR2 (Hsa)
- Tlr3 (toll-like receptor 3): marker via orthology, IEA based on TLR3 (Hsa)
- Tlr4 (toll-like receptor 4): marker via orthology, IEA based on TLR4 (Hsa) | implicated via orthology, IEA based on TLR4 (Hsa)
- Tnf (tumor necrosis factor): implicated via orthology, IEA based on TNF (Hsa)
- Tnfrsf1a (tumor necrosis factor receptor superfamily, member 1a): marker via orthology, IEA based on TNFRSF1A (Hsa)
- Vdr (vitamin D (1,25-dihydroxyvitamin D3) receptor): implicated via orthology, IEA based on VDR (Hsa)
- Vegfa (vascular endothelial growth factor A): marker via orthology, IEA based on VEGFA (Hsa)
- Vim (vimentin): implicated via orthology, IEA based on VIM (Hsa)
- Vwf (Von Willebrand factor): implicated via orthology, IEA based on VWF (Hsa)
